Organism: Homo sapiens
Source: PanglaoDB
Organ: GI tract
Germ layer: Endoderm

Canonical markers (48):
- AFP (alpha fetoprotein)
- ALCAM (activated leukocyte cell adhesion molecule)
- ARX (aristaless related homeobox)
- CCK (cholecystokinin)
- CHGA (chromogranin A)
- CHGB (chromogranin B)
- CPE (carboxypeptidase E)
- ENPP2 (ectonucleotide pyrophosphatase/phosphodiesterase 2)
- FABP5 (fatty acid binding protein 5)
- FFAR1 (free fatty acid receptor 1)
- FFAR3 (free fatty acid receptor 3)
- FFAR4 (free fatty acid receptor 4)
- GAL (galanin and GMAP prepropeptide)
- GAST (gastrin)
- GCG (glucagon)
- GFRA3 (GDNF family receptor alpha 3)
- GHRL (ghrelin and obestatin prepropeptide)
- GIP (gastric inhibitory polypeptide)
- GLP1R (glucagon like peptide 1 receptor)
- GLP2R (glucagon like peptide 2 receptor)
- GNAT3 (G protein subunit alpha transducin 3)
- GPR119 (G protein-coupled receptor 119)
- IAPP (islet amyloid polypeptide)
- INSL5 (insulin like 5)
- ISL1 (ISL LIM homeobox 1)
- MC4R (melanocortin 4 receptor)
- MLN (motilin)
- NEUROD1 (neuronal differentiation 1)
- NEUROG3 (neurogenin 3)
- NKX2-2 (NK2 homeobox 2)
- NPSR1 (neuropeptide S receptor 1)
- NTS (neurotensin)
- NUCB2 (nucleobindin 2)
- PAX6 (paired box 6)
- PCSK1 (proprotein convertase subtilisin/kexin type 1)
- PYY (peptide YY)
- RIMBP2 (RIMS binding protein 2)
- SCGN (secretagogin, EF-hand calcium binding protein)
- SCN3A (sodium voltage-gated channel alpha subunit 3)
- SCT (secretin)
- SST (somatostatin)
- SSTR2 (somatostatin receptor 2)
- TAC1 (tachykinin precursor 1)
- TAS1R2 (taste 1 receptor member 2)
- TAS1R3 (taste 1 receptor member 3)
- TRPA1 (transient receptor potential cation channel subfamily A member 1)
- VEGFA (vascular endothelial growth factor A)
- VWA5B2 (von Willebrand factor A domain containing 5B2)

Cell type: Enteroendocrine cells
